Organism: Danio rerio
Source: Alliance of Genome Resources disease annotations
Evidence codes: IEA electronic annotation

Associated genes (1):
- clrn1 (clarin 1): implicated via orthology, IEA based on CLRN1 (Hsa)

Disease: retinitis pigmentosa 61
A retinitis pigmentosa that has material basis in mutation in the CLRN1 gene on chromosome 3q25.
Identifier: DOID:0110373
Synonyms: RP61
Parent terms: is a retinitis pigmentosa
